ZNF655 (zinc finger protein 655)
Homo sapiens, ChEA3, Enrichr query co-occurrence library

Content: the 300 genes that most often appear with the factor in gene lists submitted for enrichment analysis

Co-occurring genes (299):
NCOA3, EGR1, PDPK1, BHLHE40, POLR1G, CD44, PXDN, HOOK2, AURKB, DDR2, NFAT5, WSB1, LCOR, PRNP, EIF4A2, CFLAR, MBNL1, DMTF1, FOS, LUC7L3, BCLAF1, IFRD1, COLEC11, HNRNPU, CTDSP2,
CHD9, KLF6, ITM2C, GLS2, NR3C1, MDM4, PKN1, CALD1, SPAG9, PNISR, CIRBP, TXNIP, RBM39, CDKN1A, GNPDA1, MLF2, ARRDC3, ASPH, VIM, MCL1, FN1, DUSP12, HHAT, VEGFA, NABP1,
SMIM29, TRAF3, KMT2E, ZEB1, HOOK3, BTG2, JUN, SGK1, TP53INP1, CELF2, UGCG, ETS1, MRPS7, SRCAP, SLC38A2, QKI, TPM1, DDIT4, ANKRD12, IRF1, DST, MCM2, RICTOR, KLHL24, CDK6,
LRIG1, EPRS1, ATF3, PHLDA1, HNRNPH1, MATR3, DUSP6, LRRFIP1, ANXA2, CPEB4, BRWD1, CDC42EP3, MELTF, FGFR1, YPEL5, CD47, ELL2, SERPINE1, SERPINB8, MYADM, XRN1, JMJD1C, MDM2, RHOB, FHL2,
TACC1, DPYSL2, ARID5B, PRP4K, ACTB, CCDC88A, ZFP36L1, CELSR1, MYC, PIGU, CITED2, ADD3, NKTR, LNPEP, ANXA1, FNDC3B, BCL6, PRKCSH, EGFR, ESYT2, ATM, PDE4DIP, INSIG1, MAP4K5, N4BP2L2,
GADD45A, EIF5, NDRG1, MALAT1, MAT2A, CCN2, IVNS1ABP, GLUL, BAZ2B, PKM, IL6ST, BBX, CREBRF, USP47, RBBP6, FYN, TMPO, NEURL1, IFIT3, MRPS12, PHF20L1, PLEC, CSNK1A1, AFF4, OGA,
TUBA1A, NRIP1, MKLN1, FANCA, CCNT2, KMT2C, CHD2, NT5E, DDX5, NEAT1, ZNF644, HOOK1, ZNF638, CTSB, RGS2, ATXN1, YWHAZ, NFKBIZ, FEM1C, CD46, HNRNPA2B1, PICALM, ATOSA, SLC38A1, CPEB2,
RORA, AHR, MBNL2, DUSP5, SLC25A21, PTP4A1, AKAP9, DDIT3, SREK1, TCF7L2, ZNF207, TET2, ERRFI1, SMG1, MBD1, STAG2, FADS1, PAPOLA, SLC7A11, ZNF292, DLEC1, HERPUD1, TSC22D3, PGF, ERBIN,
RTN4, ENC1, ENAH, ARID4B, ABL2, AXL, SQSTM1, PPM1A, NIPBL, SOCS3, ITPRID2, SRSF11, S100A10, EEF1A1, ASAP1, PRRC2C, MAP4K4, HNRNPDL, DHX8, HSPA8, XIAP, OGT, UPP1, LPP, ZFP36L2,
PMEPA1, INSL6, CCN1, MACF1, MYO5A, PLK2, ALCAM, BRD2, RO60, LBR, RBPJ, SEC31A, PCF11, OSBPL8, IER3, THBS1, PDLIM5, CCNL2, ABCA1, BCAT1, PELI1, SLFN5, NUP58, HMGA1, CEMIP2,
NREP, HECA, NAMPT, TGFBI, HMGCS1, ZC3H11A, FOXP1, MXD1, LDHA, DDX3X, EEF1D, SON, MYCBP2, CAPN2, ZEB2, PRMT2, CALM1, ST3GAL1, AHNAK, SPCS3, IP6K2, SOD2, SRSF3, GSN, UBE2D3,
AKAP12, PRDM1, ZFC3H1, VCAN, TNRC6B, B2M, GNAS, PHC3, HSPB1, WNK1, ASNS, TAGLN, ATRX, CLK4, FRMD6, RRM2, DICER1, NEDD4L, LMNA, VSIG2, ID3, DDOST, CALU, DDX17
